protein kinase c signaling
Homo sapiens, Harmonizome dataset GO Biological Process Annotations

A series of reactions, mediated by the intracellular serine/threonine kinase protein kinase C, which occurs as a result of a single trigger reaction or compound. (Gene Ontology, GO_0070528)

Link: http://amigo.geneontology.org/amigo/term/GO:0070528
Set type: biological process
Association: gene-biological process associations from curated gene annotations
Measurement: association by literature curation

Genes (12):
HTR2B, PLVAP, AVP, ZP4, DGKQ, MAS1, PLEK, ZP3, ADGRG1, PRKCZ, ADAM15, PRKCH
